Relations of Homo sapiens SLC25A22 in MSigDB transcription factor motif sets, through Pathway Commons

SLC25A22 has its expression controlled by LEF1.